# MAP3K12 (mitogen-activated protein kinase kinase kinase 12)

Organism: Homo sapiens
Source: KEA3, Cheng.PPI library
Content: binding partners compiled by Cheng and colleagues

Interacting proteins (16):
- EGFR (epidermal growth factor receptor)
- ELAVL1 (ELAV like RNA binding protein 1)
- FRA10AC1 (FRA10A associated CGG repeat 1)
- MAP2K4 (mitogen-activated protein kinase kinase 4)
- MAP2K7 (mitogen-activated protein kinase kinase 7)
- MAP3K11 (mitogen-activated protein kinase kinase kinase 11)
- MAPK6 (mitogen-activated protein kinase 6)
- MAPK8IP1 (mitogen-activated protein kinase 8 interacting protein 1)
- MAPK8IP2 (mitogen-activated protein kinase 8 interacting protein 2)
- MBIP (MAP3K12 binding inhibitory protein 1)
- RGS1 (regulator of G protein signaling 1)
- RPL18A (ribosomal protein L18a)
- SCN9A (sodium voltage-gated channel alpha subunit 9)
- SH3RF1 (SH3 domain containing ring finger 1)
- TGM2 (transglutaminase 2)
- TSC22D1 (TSC22 domain family member 1)
